GO term: L-glutamate transmembrane import into vacuole
Species: Candida parapsilosis CDC317
Database: Gene Ontology annotations
Description: The directed movement of L-glutamate into the vacuole across the vacuolar membrane.
Identifier: GO:0090515
Parent terms: is a L-glutamate transmembrane transport; is a glutamate transmembrane import into vacuole
Aspect: biological process
Evidence codes: IEA electronic annotation

Genes annotated directly (1):
- CPAR2_808640 (uncharacterized protein): acts upstream of or within, IEA
